# ZNF883 (zinc finger protein 883)

Organism: Homo sapiens
Source: ChEA3 tissue library, ovary
Content: genes co-expressed with the factor in samples of this tissue

Co-expressed genes (300):
RPL7P42, ATF4P1, ATF4P2, C16orf90, PAICSP4, RP11-477L16.2, CTC-260E6.12, RPS12P28, RP11-375N9.2, RP11-419C19.3, RP5-916O11.3, AC097721.1, RPL23AP52, SP7, PHOX2B, RP11-325E14.2, HSPD1P6, SDHCP2, ZMYND12, RP11-178C3.6, KRT18P61, RNASE7, UBE2L5, TULP1, RPL18AP16,
RP11-367E12.4, CAAP1, TMED10P1, ZFP90, AC107982.4, HMGB4, SMPX, ANP32BP3, ADAM5, PAX1, ATP5MC2P4, RP11-603J24.7, VDAC1P2, HSFY1, ZNF579, RP11-281O15.2, THEM5, RP11-428O23.1, FXNP2, ZNF492, SPATA46, RP5-1166A24.1, P2RY14, RP11-552F3.12, ANXA2P2,
RP11-11M20.2, VIT, RNF148, OR2D3, RP11-805F19.4, RP11-9E13.4, SGF29, RP11-1275J23.3, ZNF428, HPGDS, RP11-403F21.4, SIGLEC16, CTD-2179L22.1, ZNF585A, RP11-69M1.4, RP13-93L13.2, RPS3P7, CTD-2207O23.12, CPNE9, RP11-235P11.1, RP11-81B10.2, SRRM1P3, RP11-747H12.5, CTD-2647E9.1, SERBP1P3,
OR1AA1P, FAM204BP, RP11-462D18.2, RPL6P25, GPR63, RP11-114H24.4, RP11-117N2.2, C22orf46P, RP5-1092L12.2, PIK3IP1, ESYT3, ST13P3, SENP2, UHRF2P1, BCLAF1, IGHV3-42, OR1J1, IGHV5-78, RP11-846F4.6, RP11-526D8.11, GTF2IP1, CBX3P9, HNRNPRP1, BMI1, RPS2P32,
ACTL6B, PCDHB10, SOCS5P4, RP11-12A20.10, SH3GL1P2, PCDH12, KIF9, CTD-2501B8.1, RP11-159H10.1, RGR, RP11-49I11.2, RPS3AP35, TEN1-CDK3, RAB42, KRT8P33, LL0XNC01-131B10.2, OR51R1P, RP11-460G11.2, TRMT11, DCAF16, RPL29P33, SETBP1, RORB, RP11-510I6.2, NFKBID,
RP11-142C4.5, RPL23AP30, AP000687.1, AP3S2, ALPK1, ITGA10, INPP5K, MYLKP1, C21orf58, RP13-130D24.1, GP1BB, SHLD1, ING2, RP11-492I2.1, SMIM21, RP11-438J1.1, ABCB10P3, TMEM106A, ALDH1L2, AC073135.8, CICP6, HMGB2P1, EPM2A, UVRAG, CTD-2014B16.1,
MAML1, LL0XNC01-116E7.1, CABP7, AC110299.5, RP11-29H23.5, GAB2, CFAP107, VSIG10L, PRSS35, MSH6, AACS, CTC-329H14.1, RP3-337H4.6, OPRK1, CTLA4, KRT8P32, HAUS6P3, SYT17, RP11-195E2.1, IMMP1L, CYP2T1P, MT1A, TIAL1, PRRG4, FSTL4,
SQOR, CSRNP2, NAPEPLD, SPDYA, ATL1, NBPF2P, NAT10, SURF2, FAM135B, LYG1, RP11-571F15.2, RAP1BP1, SYT6, JARID2, RP11-57B24.1, RP11-430L17.1, RP11-290L1.4, PRDX3P1, RPS3AP33, RPL23AP82, ZNF718, RP4-539M6.19, SLC25A28, HMGN2P15, TRIM45,
UBOX5, PCDH11Y, KRT18P24, ARL10, CTD-2270N23.1, GPR82, RP11-489M13.1, GM2A, AC016894.1, NRBF2P5, ZNF239, MED15P9, GS1-114I9.3, DAQB-331I12.15, SLC36A4, CLEC5A, TFDP2, COG5, LURAP1, ODAPH, BTK, PRND, SMIM20, KIF15, KCNMB2,
KRT8P2, RP11-471B18.1, EIF4A1P7, RP3-382I10.3, MYH3, RP4-714D9.4, RSL24D1P1, KPNA6, KLHL23, IGHV3OR16-15, RABGAP1, CHMP7, ZNF415, RP11-484L7.1, RP11-15H20.8, GALM, TAFA5, RP11-264F23.1, TIPE3, NUP42, SS18L2, SERPINA10, CACNG5, RSPH9, RP11-166B2.1,
AGGF1P2, FAM90A20, SNX29P2, RP11-781E19.1, KLHL9, CFAP70, MSRA, RP11-154D6.2, DAOA, PPIL3, ADAMTS7P1, GPATCH2L, RP3-354N19.3, AC010150.1, RP11-465B22.3, SPAAR, R3HCC1, TRIM21, BAG4, MTND6P4, PSG3, ABC13-47656900H15.1, KIAA0408, SYN1, RPL12P16,
SNTB2, ZBTB35, PYROXD2, MS4A10, THNSL1, SH3PXD2A, PCBP3, TENT4B, THOC6, XBP1, DTX3, TSLIG3C, PKP1, EMSY, CTB-102L5.4, CEP162, STX5, SPATA1, RUNX1T1, OFD1, CCDC39, PARS2, RP11-1396O13.2, CBR3, CD40LG
